endosome fission
Bos taurus, Gene Ontology annotations

The process by which early and late endosomes undergo budding and fission reactions that separate regions destined for lysosomal degradation from carriers to be recycled to the plasma membrane.

Identifier: GO:0140285
Parent terms: is a organelle fission
Aspect: biological process
Evidence codes: IEA electronic annotation

Genes annotated directly (1):
- TMCC1 (transmembrane and coiled-coil domain family 1): involved in, IEA
